# eNoSc complex

Organism: Gallus gallus
Source: Gene Ontology annotations
Aspect: cellular component
Evidence codes: IEA electronic annotation

A chromatin silencing complex that recruits histone-modifying enzymes and upregulates silencing of rDNA in response to glucose starvation.

Genes annotated directly (1):
- SIRT1 (sirtuin 1): part of, IEA

Identifier: GO:0061773
Synonyms: energy dependent nucleolar silencing complex
Parent terms: is a chromatin silencing complex; part of nucleolus
